Organism: Rattus norvegicus
Source: TISSUES (Jensen lab), knowledge channel; confidence from 1 to 5
Aspect: BrendaTissueOBO

Genes annotated directly (1):
- Slc26a5 (solute carrier family 26 member 5): confidence 4, UniProtKB-RC

Term: cochlea
A division of the bony labyrinth of the inner ear of higher vertebrates that is usually coiled like a snail shell and is the seat of the hearing organ.
Identifier: BTO:0000267
Parent terms: part of vestibular system
